# L-glutamate transmembrane transporter activity

Organism: Xenopus laevis
Source: Gene Ontology annotations
Aspect: molecular function
Evidence codes: IEA electronic annotation

Enables the transfer of L-glutamate from one side of a membrane to the other. L-glutamate is the anion of 2-aminopentanedioic acid.

Genes annotated directly (3):
- slc25a22l.S (solute carrier family 25 (mitochondrial carrier: glutamate), member 22 like S homeolog): enables, IEA
- slc25a22.S (solute carrier family 25 (mitochondrial carrier: glutamate), member 22 S homeolog): enables, IEA
- slc25a22l.L (solute carrier family 25 (mitochondrial carrier: glutamate), member 22 like L homeolog): enables, IEA

Further genes annotated to more specific terms (1):
slc17a7.S

Identifier: GO:0005313
Parent terms: is a dicarboxylic acid transmembrane transporter activity; is a acidic amino acid transmembrane transporter activity; is a L-amino acid transmembrane transporter activity
Child terms with annotated genes: L-glutamate uniporter activity (1)
